GO term: ubiquitin-like protein ligase activity
Species: Macaca mulatta
Database: Gene Ontology annotations
Description: Catalysis of the transfer of a ubiquitin-like protein (ULP) to a substrate protein via the reaction X-ULP + S = X + S-ULP, where X is either an E2 or E3 enzyme, the X-ULP linkage is a thioester bond, and the S-ULP linkage is an isopeptide bond between the C-terminal glycine of ULP and the epsilon-amino group of lysine residues in the substrate.
Identifier: GO:0061659
Synonyms: small conjugating protein ligase activity
Parent terms: is a ubiquitin-like protein transferase activity
Child terms with annotated genes: Atg8-family ligase activity (3); ubiquitin protein ligase activity (378); ISG15 ligase activity (1); NEDD8 ligase activity (3); SUMO ligase activity (14); UFM1 ligase activity (1)
Aspect: molecular function
Further genes annotated only to more specific terms: 391
Evidence codes: IBA biological aspect of ancestor; IEA electronic annotation

Genes annotated directly (2):
- TRIM13 (tripartite motif containing 13): enables, IEA
- PML (PML nuclear body scaffold): enables, IBA
